Organism: Mus musculus
Source: Gene Ontology annotations
Aspect: biological process
Evidence codes: IBA biological aspect of ancestor; IDA direct assay; IEA electronic annotation; IMP mutant phenotype; ISO sequence orthology; ISS sequence or structural similarity

Genes annotated directly (23):
- Eef2k (eukaryotic elongation factor-2 kinase): involved in, ISO; IEA
- Cd14 (CD14 antigen): involved in, IMP PMID:22078883
- Ckap5 (cytoskeleton associated protein 5): acts upstream of or within, IMP (has input Gria1) PMID:23936366
- Tfr2 (transferrin receptor 2): involved in, IEA; ISO
- Smpd1 (sphingomyelin phosphodiesterase 1, acid lysosomal): involved in, ISS; IEA; ISO
- Dab2 (disabled 2, mitogen-responsive phosphoprotein): involved in, IBA; ISO
- Ighm (immunoglobulin heavy constant mu): acts upstream of or within, IDA PMID:11854359
- Flot1 (flotillin 1): involved in, IMP (has input Slc6a3; happens during protein kinase C signaling) PMID:21399631; IBA; IEA; ISO
- Gpc3 (glypican 3): acts upstream of or within, IDA PMID:18477453
- Cd63 (CD63 antigen): involved in, ISO; IEA
- Ap2b1 (adaptor-related protein complex 2, beta 1 subunit): involved in, IEA
- Clip3 (CAP-GLY domain containing linker protein 3): involved in, ISS; IEA; ISO
- Ighg2a (immunoglobulin heavy constant gamma 2A): acts upstream of or within, IDA PMID:11854359
- Cd151 (CD151 antigen): acts upstream of or within, ISO PMID:17716972
- Dll1 (delta like canonical Notch ligand 1): involved in, IDA PMID:18676613
- Apoe (apolipoprotein E): involved in, IEA; ISO
- Caly (calcyon neuron-specific vesicular protein): involved in, ISS; IEA; ISO
- Lrp1 (low density lipoprotein receptor-related protein 1): involved in, ISO; IEA
- Ppp3ca (protein phosphatase 3, catalytic subunit, alpha isoform): involved in, IMP (has input ComplexPortal:CPX-1134) PMID:20032460
- Cbll1 (Cbl proto-oncogene like 1): acts upstream of or within, IDA PMID:11836526
- Wnt5a (WNT family member 5A): acts upstream of or within, IDA PMID:24305805
- Mib1 (MIB E3 ubiquitin protein ligase 1): acts upstream of or within, IDA PMID:16000382
- Ccl19 (C-C motif chemokine ligand 19): involved in, IDA PMID:16027136

Genes annotated directly: involved in, ISO (12):
Cav1, Amph, Myh9, Alms1, Lrp2, Arf1, Dnm2, Itgb1, Bin1, Add1, Dcx, Snca

Further genes annotated to more specific terms (172):
Cd36, Ahsg, Fpr2, F2rl1, Trem2, Hip1r, Arap1, Masp1, Lrrk2, Aplnr, Picalm, Tulp1, Cd300lf, Pparg, Sftpd, Axl, Ptpn5, Grem1, Tor1a, Apoa2, Nod2, Pick1, Pros1, Serpine1, Plk2,
Nsf, Apoa1, Ldlrap1, Synj1, Sgip1, Syne1, Hfe, Abca13, Sh3gl1, Colec10, Plcg2, Prkaca, Lman2, Ighg2b, App, H1f1, Slc11a1, Egf, Anxa2, Sirpa, Ntf3, Mbl1, Sirpb1a, Pla2g5, Ap2m1,
C2, Pycard, Masp2, Wnt3a, Kif3a, Mertk, Sfrp4, Ap2a1, Angpt1, Sod1, Il2rg, Rab27a, Magi2, Trf, Cav3, Ighg3, Arrb2, Lbp, Hamp2, Gnas, Apela, Fcer1g, Ighg1, Stap1, Bcl2l1,
Stat3, Cd209b, C3, Mbl2, Hip1, Sele, Fcnb, Snap91, Abr, Sftpa1, Ahi1, Nlgn1, Arrb1, Cbl, Gas6, Itsn1, Ccl2, Tsg101, Colec11, Appl2, Gata2, Gpr18, Mex3b, Syk, Clu,
Myo18a, Cdc42, Fmr1, Fcgr3, Rab21, Ighg2c, Ager, Ccl21a, Hspa8, Dock2, Pld2, Mfge8, Il15, Cfp, Rap1gap, Ccr7, Il15ra, Ptprj, Hamp, Ighg, Mff, Tbc1d5, Vps28, Calr, Apln,
Cd47, Drd2, Ptx3, Pard3, Cln3, Btk, Insr, Clec7a, Pcsk9, Wasl, Nckap1l, Ankfy1, Dnm1l, Tlr2, Cd5l, Appl1, Ptprc, Itga2, Camk1d, Cyba, Abca7, Il2rb, Dgkd, Fcgr2b, Synj2bp,
Bcr, Atad1, Rab31, Rapgef1, Lyar, Vegfa, Fcgr1, Rap1a, Ppp3cc, Actn4, Tub, Il4, Dtnbp1, B2m, Vtn, Ptk2, Ifng, Dnm1, Bicd1, Nedd4l, Ppt1, Ano6

GO term: positive regulation of endocytosis
Any process that activates or increases the frequency, rate or extent of endocytosis.
Identifier: GO:0045807
Synonyms: up regulation of endocytosis; up-regulation of endocytosis; upregulation of endocytosis
Parent terms: is a regulation of endocytosis; is a positive regulation of transport; is a positive regulation of cellular component organization
Regulates: positively regulates endocytosis
Child terms with annotated genes: positive regulation of receptor-mediated endocytosis (65); positive regulation of pinocytosis (8); positive regulation of phagocytosis (95); positive regulation of synaptic vesicle endocytosis (13); positive regulation of ubiquitin-dependent endocytosis (2); positive regulation of caveolin-mediated endocytosis (4)
